GO term: protein kinase binding
Species: Dictyostelium discoideum
Database: Gene Ontology annotations
Description: Binding to a protein kinase, any enzyme that catalyzes the transfer of a phosphate group, usually from ATP, to a protein substrate.
Identifier: GO:0019901
Parent terms: is a kinase binding
Child terms with annotated genes: protein kinase C binding (3); mitogen-activated protein kinase kinase binding (2); protein kinase A catalytic subunit binding (3); protein kinase B binding (2); protein histidine kinase binding (1); mitogen-activated protein kinase binding (3); protein tyrosine kinase binding (1)
Aspect: molecular function
Evidence codes: IBA biological aspect of ancestor; IEA electronic annotation; IGI genetic interaction; IPI physical interaction; ISS sequence or structural similarity

Genes annotated directly (13):
- abpE-1 (actin binding protein E): enables, IPI with pakB PMID:20200225
- abpE-2 (actin binding protein E): enables, IPI with pakB PMID:20200225
- acbA (acyl-CoA binding protein): enables, IGI with dhkA PMID:15897458
- calA (hypothetical protein): enables, IPI with vwkA PMID:15728726; IPI with cdk5 (occurs in nucleus) PMID:23063531
- DDB_G0282851 (hypothetical protein): enables, IPI with svkA PMID:25607232
- psaA (puromycin-sensitive aminopeptidase-like protein): enables, IPI with cdk5 PMID:21766205; IPI with cdk5 (occurs in nucleus) PMID:23063531
- rac1A (Rho GTPase): enables, IPI with pakB PMID:15509655; IBA
- rac1B (Rho GTPase): enables, IPI with pakB PMID:15509655; IBA
- rac1C (Rho GTPase): enables, IPI with pakB PMID:15509655; IBA
- racA (Rho GTPase): enables, IPI with pakB PMID:15509655; IBA
- racC (Rho GTPase): enables, IPI with pakB PMID:15509655; IBA
- racF1 (Rho GTPase): enables, IPI with pakB PMID:15509655; IBA
- racF2 (Rho GTPase): enables, IBA; ISS PMID:15509655

Genes annotated directly: enables, IBA (21):
racE racL racQ DDB_G0302588 racM racD DDB_G0288287 racO DDB_G0285767 racI DDB_G0271728 racG racP racN trap1 racB prkab racH racJ gemA prkag

Genes annotated directly: enables, IEA (12):
- DDB_G0274935 (hypothetical protein)
- DDB_G0277391 (cyclin-related 2 family protein)
- DDB_G0277481 (hypothetical protein)
- DDB_G0277667 (cyclin domain-containing protein)
- DDB_G0279247 (hypothetical protein)
- DDB_G0280425 (hypothetical protein)
- DDB_G0286347 (hypothetical protein)
- DDB_G0286485 (hypothetical protein)
- DDB_G0287417 (hypothetical protein)
- DDB_G0289007 (hypothetical protein)
- DDB_G0289099 (cyclin-like F-box containing protein)
- DDB_G0295785 (cyclin-related 2 family protein)

Further genes annotated to more specific terms (13):
- DDB_G0285531 (hypothetical protein)
- rdeA (Hpt domain-containing protein)
- pdeE (beta-lactamase domain-containing protein)
- dstC (signal transducer and activator of transcription family protein)
- abpC (actin binding protein)
- pkaR (protein kinase A regulatory subunit)
- gpaD (G-protein subunit alpha 4)
- pdeD (beta-lactamase domain-containing protein)
- mip1-1 (MEK1 interacting protein 1)
- rasD (Ras GTPase)
- DDB_G0285529 (hypothetical protein)
- gpbB (hypothetical protein)
- mip1-2 (MEK1 interacting protein 1)
